autosomal recessive limb-girdle muscular dystrophy type 2J
Homo sapiens, Rat Genome Database disease ontology annotations

An autosomal recessive limb-girdle muscular dystrophy that has material basis in homozygous mutation in the titin gene (TTN).

Identifier: DOID:0110283
Synonyms: LGMD2J; LGMDR10; muscular dystrophy, limb-girdle, autosomal recessive 10; muscular dystrophy, limb-girdle, type 2J
Parent terms: is a autosomal recessive limb-girdle muscular dystrophy
Evidence codes: EXP inferred from experiment; IAGP association of genotype and phenotype; ISS sequence or structural similarity

Genes annotated directly (24):
- LOC126806431: IAGP from ClinVar PMID:25741868; IAGP from ClinVar PMID:28492532
- LOC129935183: IAGP from ClinVar PMID:18414213; IAGP from ClinVar PMID:18948003; IAGP from ClinVar PMID:23861362; 2 more
- DSP (desmoplakin): IAGP from ClinVar PMID:24033266
- LOC126806426: IAGP from ClinVar PMID:23975875; IAGP from ClinVar PMID:25589632; IAGP from ClinVar PMID:25741868
- LOC126806421: IAGP from ClinVar; IAGP from ClinVar PMID:23975875; IAGP from ClinVar PMID:24033266; 2 more
- LOC126806422: IAGP from ClinVar; IAGP from ClinVar PMID:23861362; IAGP from ClinVar PMID:23975875; 1 more
- LOC126806432: IAGP from ClinVar PMID:24033266
- LOC129935182: IAGP from ClinVar PMID:18948003; IAGP from ClinVar PMID:23975875; IAGP from ClinVar PMID:25741868
- DSC2 (desmocollin 2): IAGP from ClinVar PMID:18678517
- LOC126806430: IAGP from ClinVar PMID:25741868
- LOC126806433: IAGP from ClinVar PMID:25741868
- TTN (titin): EXP from CTD; IAGP from ClinVar; IAGP from OMIM; 46 more
- TTN-AS1 (TTN antisense RNA 1): IAGP from ClinVar PMID:12145747; IAGP from ClinVar PMID:15802564; IAGP from ClinVar PMID:17344846; 20 more
- LOC126806423: IAGP from ClinVar PMID:23861362; IAGP from ClinVar PMID:23975875; IAGP from ClinVar PMID:24033266
- LOC129935185: IAGP from ClinVar PMID:23861362; IAGP from ClinVar PMID:23975875; IAGP from ClinVar PMID:25741868; 1 more
- LOC126806424: IAGP from ClinVar PMID:23975875; IAGP from ClinVar PMID:24033266; IAGP from ClinVar PMID:25741868
- LOC126806420: IAGP from ClinVar PMID:23861362; IAGP from ClinVar PMID:24033266; IAGP from ClinVar PMID:25741868; 1 more
- LOC126806428: IAGP from ClinVar PMID:23861362
- LOC126806429: IAGP from ClinVar PMID:24033266; IAGP from ClinVar PMID:25741868; IAGP from ClinVar PMID:28492532
- LOC126806425: IAGP from ClinVar PMID:23396983; IAGP from ClinVar PMID:23975875; IAGP from ClinVar PMID:24033266; 2 more
- SRPK3 (SRSF protein kinase 3): IAGP from ClinVar PMID:25741868
- AXIN2 (axin 2): IAGP from ClinVar PMID:25741868
- LOC126806427: IAGP from ClinVar PMID:18414213; IAGP from ClinVar PMID:22335739; IAGP from ClinVar PMID:24033266
- FLNA (filamin A): IAGP from ClinVar PMID:25326637
